skeletal muscle hypertrophy
Homo sapiens, Harmonizome dataset HPO Gene-Disease Associations

The enlargement or overgrowth of all or part of an organ due to an increase in size (not length) of individual muscle fibers without cell division. In the case of skeletal muscle cells this happens due to the additional synthesis of sarcomeric proteins and assembly of myofibrils. (Gene Ontology, GO_0014734)

Link: http://compbio.charite.de/hpoweb/showterm?id=HP:0003712
Set type: phenotype
Association: gene-phenotype associations by mapping disease genes to disease phenotypes
Measurement: association by data aggregation

Genes (64):
- TCAP (titin-cap)
- FUCA1 (alpha-L-fucosidase 1)
- SCN4A (sodium voltage-gated channel alpha subunit 4)
- AGPAT2 (1-acylglycerol-3-phosphate O-acyltransferase 2)
- ZEB2 (zinc finger E-box binding homeobox 2)
- POMT2 (protein O-mannosyltransferase 2)
- KCNQ1OT1 (KCNQ1 opposite strand/antisense transcript 1)
- EHMT1 (euchromatic histone lysine methyltransferase 1)
- SMAD4 (SMAD family member 4)
- GAA (alpha glucosidase)
- CAV1 (caveolin 1)
- FKTN (fukutin)
- BSCL2 (BSCL2 lipid droplet biogenesis associated, seipin)
- CDKN1C (cyclin dependent kinase inhibitor 1C)
- SETBP1 (SET binding protein 1)
- UBE3A (ubiquitin protein ligase E3A)
- CLCN1 (chloride voltage-gated channel 1)
- GATA1 (GATA binding protein 1)
- MSTN (myostatin)
- CUL4B (cullin 4B)
- SHOX (SHOX homeobox)
- SLC5A5 (solute carrier family 5 member 5)
- TSHB (thyroid stimulating hormone subunit beta)
- TRAF3IP2 (TRAF3 interacting protein 2)
- ROR2 (ROR family WNT receptor 2)
- LMNA (lamin A/C)
- FOS (Fos proto-oncogene, AP-1 transcription factor subunit)
- THRA (thyroid hormone receptor alpha)
- MECP2 (methyl-CpG binding protein 2)
- SNIP1 (Smad nuclear interacting protein 1)
- IDS (iduronate 2-sulfatase)
- MAN2B1 (mannosidase alpha class 2B member 1)
- CAV3 (caveolin 3)
- HEXB (hexosaminidase subunit beta)
- FTO (FTO alpha-ketoglutarate dependent dioxygenase)
- POU1F1 (POU class 1 homeobox 1)
- AGA (aspartylglucosaminidase)
- H19 (H19 imprinted maternally expressed transcript)
- RASA1 (RAS p21 protein activator 1)
- GNPTAB (N-acetylglucosamine-1-phosphate transferase subunits alpha and beta)
- POMGNT1 (protein O-linked mannose N-acetylglucosaminyltransferase 1 (beta 1,2-))
- LARGE1 (LARGE xylosyl- and glucuronyltransferase 1)
- WNT5A (Wnt family member 5A)
- HRAS (HRas proto-oncogene, GTPase)
- ARSB (arylsulfatase B)
- TTN (titin)
- INPP5E (inositol polyphosphate-5-phosphatase E)
- SGCA (sarcoglycan alpha)
- DNM2 (dynamin 2)
- PEX1 (peroxisomal biogenesis factor 1)
- POMT1 (protein O-mannosyltransferase 1)
- AR (androgen receptor)
- PLIN1 (perilipin 1)
- FKRP (fukutin related protein)
- CDKL5 (cyclin dependent kinase like 5)
- CAVIN1 (caveolae associated protein 1)
- ATRX (ATRX chromatin remodeler)
- ANO5 (anoctamin 5)
- PSMB8 (proteasome 20S subunit beta 8)
- PAX8 (paired box 8)
- DNMT3B (DNA methyltransferase 3 beta)
- NSD1 (nuclear receptor binding SET domain protein 1)
- GPC3 (glypican 3)
- HSPG2 (heparan sulfate proteoglycan 2)
